sphingolipid metabolic process
Caenorhabditis elegans, Gene Ontology annotations

The chemical reactions and pathways involving sphingolipids, any of a class of lipids containing the long-chain amine diol sphingosine or a closely related base (a sphingoid).

Identifier: GO:0006665
Synonyms: sphingolipid metabolism
Parent terms: is a lipid metabolic process
Child terms with annotated genes: ceramide metabolic process (33); sphingomyelin metabolic process (10); glycosphingolipid metabolic process (14); sphingolipid biosynthetic process (41); sphingolipid catabolic process (17); sphingoid metabolic process (6)
Aspect: biological process
Evidence codes: IBA biological aspect of ancestor; IEA electronic annotation

Genes annotated directly (1):
- art-1 (putative very-long-chain enoyl-CoA reductase art-1): involved in, IBA

Genes annotated directly: involved in, IEA (29):
- asah-1 (Acid ceramidase subunit beta)
- asm-1 (Sphingomyelin phosphodiesterase 1)
- asm-2 (Sphingomyelin phosphodiesterase 2)
- asm-3 (Putative sphingomyelin phosphodiesterase asm-3;Sphingomyelin phosphodiesterase)
- cerk-1 (Ceramide kinase 1)
- cgt-1 (Ceramide glucosyltransferase 1)
- cgt-2 (Ceramide glucosyltransferase 2)
- cgt-3 (Ceramide glucosyltransferase 3)
- F33D4.4 (Putative sphingolipid delta(4)-desaturase)
- F53B1.2 (Sphingomyelin synthase-related 1)
- gba-1 (Putative glucosylceramidase 1)
- gba-2 (Putative glucosylceramidase 2)
- gba-3 (Putative glucosylceramidase 3)
- gba-4 (Putative glucosylceramidase 4)
- hyl-1 (Ceramide synthase hyl-1;TLC domain-containing protein)
- hyl-2 (Ceramide synthase hyl-2)
- lagr-1 (putative ceramide synthase lagr-1)
- sms-1 (Phosphatidylcholine:ceramide cholinephosphotransferase 1)
- sms-2 (Phosphatidylcholine:ceramide cholinephosphotransferase 2)
- sms-3 (Putative phosphatidylcholine:ceramide cholinephosphotransferase 3;Sphingomyelin synthase-like domain-containing protein)
- sphk-1 (Sphingosine kinase 1)
- spl-1 (Sphingosine-1-phosphate lyase)
- spp-10 (Saposin B-type domain-containing protein)
- sptl-1 (Serine palmitoyltransferase 1)
- sptl-2 (Serine palmitoyltransferase 2)
- sptl-3 (Serine palmitoyltransferase 3)
- T27F6.6 (Putative neutral sphingomyelinase)
- ttm-5 (Putative sphingolipid delta(4)-desaturase/C4-monooxygenase)
- W02F12.2 (Alkaline ceramidase)

Further genes annotated to more specific terms (26):
- R10E4.9 (Very-long-chain (3R)-3-hydroxyacyl-CoA dehydratase)
- hpo-13 (Non-lysosomal glucosylceramidase)
- F52C9.3 (uncharacterized protein)
- elo-7 (Elongation of very long chain fatty acids protein)
- elo-8 (Elongation of very long chain fatty acids protein;Very-long-chain 3-oxoacyl-CoA synthase)
- elo-1 (Long chain fatty acid elongase 1)
- elo-6 (Long chain fatty acid elongase 6)
- sms-5 (Sphingomyelin synthase-related 2)
- elo-2 (Long chain fatty acid elongase 2)
- R05D11.9 (Sphingomyelin phosphodiesterase 4)
- elo-9 (Elongation of very long chain fatty acids protein)
- bre-5 (Beta-1,3-galactosyltransferase bre-5;Hexosyltransferase)
- spl-3 (sphinganine-1-phosphate aldolase)
- bre-3 (Beta-1,4-mannosyltransferase bre-3)
- fath-1 (Fatty acid 2-hydroxylase)
- R08F11.1 (Glycosyl-hydrolase family 116 catalytic region domain-containing protein;Non-lysosomal glucosylceramidase)
- Y37E11AM.3 (3-dehydrosphinganine reductase;3-ketodihydrosphingosine reductase)
- mlt-8 (uncharacterized protein)
- ceh-93 (Homeobox domain-containing protein)
- bre-4 (Beta-1,4-N-acetylgalactosaminyltransferase bre-4)
- elo-5 (Long chain fatty acid elongase 5)
- elo-3 (Putative fatty acid elongase 3)
- spl-2 (sphinganine-1-phosphate aldolase)
- hpo-8 (Very-long-chain (3R)-3-hydroxyacyl-CoA dehydratase hpo-8)
- C29E4.10 (Putative galactocerebrosidase)
- elo-4 (Putative fatty acid elongase 4)
